# spindle midzone (GO:0051233)

Organism: Caenorhabditis elegans
Source: WormEnrichr library GO Cellular Component GeneRIF
Set type: genes linked to the term through PubMed papers that mention both

Genes (13):
- air-2 (Aurora/IPL1-related protein kinase 2)
- ani-1 (Anillin-like protein 1)
- bmk-1 (Kinesin-like protein)
- car-1 (Protein LSM14 homolog car-1)
- cls-1 (Protein CLASP-1)
- cyk-4 (Rac GTPase-activating protein 1)
- dcap-1 (mRNA-decapping enzyme 1)
- dyn-1 (Dynamin)
- let-99 (Protein let-99)
- par-4 (Serine/threonine-protein kinase par-4)
- ran-1 (GTP-binding nuclear protein ran-1)
- spd-1 (Protein regulator of cytokinesis 1)
- zen-4 (Kinesin-like protein)
